Disease: congenital disorder of glycosylation type IIy
Species: Caenorhabditis elegans
Database: Alliance of Genome Resources disease annotations
Description: A congenital disorder of glycosylation type II that is characterized by poor overall growth and global developmental delay with impaired intellectual development and that has material basis in compound heterozygous mutations in the GET4 gene on chromosome 7p22.
Identifier: DOID:0051052
Synonyms: CDG2Y; CDG IIy; CDGIIY
Parent terms: is a congenital disorder of glycosylation type II; is a autosomal recessive disease
Evidence codes: IEA electronic annotation

Associated genes (1):
- cee-1 (Get4 family protein): implicated via orthology, IEA based on GET4 (Hsa)
